Organism: Homo sapiens
Source: Probes & Drugs

Targets (24):
- ACHE (acetylcholinesterase (Yt blood group)): biochemical pActivity 6.79
- ALDH1A1 (aldehyde dehydrogenase 1 family member A1): biochemical pActivity 6.2
- ALOX12 (arachidonate 12-lipoxygenase, 12S type): biochemical pActivity 5.75
- ALOX15 (arachidonate 15-lipoxygenase): biochemical pActivity 6.8
- BCHE (butyrylcholinesterase): biochemical pActivity 6.57
- CES2 (carboxylesterase 2): biochemical pActivity 7.24
- CYP3A4 (cytochrome P450 family 3 subfamily A member 4): biochemical pActivity 5.7
- F12 (coagulation factor XII): biochemical pActivity 7.24
- FBXO3 (F-box protein 3): biochemical pActivity 6.25
- HIF1A (hypoxia inducible factor 1 subunit alpha): biochemical pActivity 4.4
- HPGD (15-hydroxyprostaglandin dehydrogenase): biochemical pActivity 5.8
- HSD17B10 (hydroxysteroid 17-beta dehydrogenase 10): biochemical pActivity 6.4
- KDM4E (lysine demethylase 4E): biochemical pActivity 6.15
- KMT2A (lysine methyltransferase 2A): biochemical pActivity 4.95
- LEF: biochemical pActivity 5.3
- MAPK1 (mitogen-activated protein kinase 1): biochemical pActivity 5.0
- MAPT (microtubule associated protein tau): biochemical pActivity 5.35
- MEN1 (menin 1): biochemical pActivity 4.95
- RECQL (RecQ like helicase): biochemical pActivity 4.5
- REP: biochemical pActivity 5.39
- RORC (RAR related orphan receptor C): biochemical pActivity 4.55
- TDP1 (tyrosyl-DNA phosphodiesterase 1): biochemical pActivity 5.65
- TP53 (tumor protein p53): biochemical pActivity 4.9
- TSHR (thyroid stimulating hormone receptor): biochemical pActivity 4.4

Compound: CHLORANIL
